Organism: Gallus gallus
Source: Gene Ontology annotations
Aspect: molecular function
Evidence codes: IBA biological aspect of ancestor; IDA direct assay; IEA electronic annotation; ISS sequence or structural similarity

Genes annotated directly (9):
- FASN (fatty acid synthase): enables, IDA PMID:2842766
- HMCES (5-hydroxymethylcytosine binding, ES cell specific): enables, IEA; ISS; IBA
- MCM6 (minichromosome maintenance complex component 6): contributes to, IEA | enables, IBA
- RAD51 (RAD51 recombinase): enables, IEA; ISS; IBA
- RAD51AP1 (RAD51 associated protein 1): enables, ISS; IBA; IEA
- SAMHD1 (SAM and HD domain containing deoxynucleoside triphosphate triphosphohydrolase 1): enables, ISS
- TDP2 (tyrosyl-DNA phosphodiesterase 2): enables, ISS; IBA
- TWNK (twinkle mtDNA helicase): enables, IEA; IBA; ISS
- WDR48 (WD repeat domain 48): enables, ISS; IEA

Genes annotated directly: enables, IBA (13):
- APTX (aprataxin)
- LONP1 (lon peptidase 1, mitochondrial)
- MCM2 (minichromosome maintenance complex component 2)
- MCM3 (minichromosome maintenance complex component 3)
- MCM4 (minichromosome maintenance complex component 4)
- MCM8 (minichromosome maintenance 8 homologous recombination repair factor)
- MCM9 (minichromosome maintenance 9 homologous recombination repair factor)
- NUCKS1 (nuclear casein kinase and cyclin dependent kinase substrate 1)
- PCBP2 (poly(rC) binding protein 2)
- POLA1 (DNA polymerase alpha 1, catalytic subunit)
- SHOC1 (shortage in chiasmata 1)
- SMC5 (structural maintenance of chromosomes 5)
- SMC6 (structural maintenance of chromosomes 6)

Genes annotated directly: enables, IEA; ISS (5):
- FBXO18 (F-box protein, helicase, 18)
- MMS22L (MMS22 like, DNA repair protein)
- BLM (Bloom syndrome RecQ like helicase)
- RPA1 (replication protein A1)
- POU4F1 (POU class 4 homeobox 1)

Genes annotated directly: enables, IEA (31):
- CRY2 (cryptochrome circadian regulator 2)
- SMC4 (structural maintenance of chromosomes 4)
- RAD52 (RAD52 homolog, DNA repair protein)
- SPRTN (SprT-like N-terminal domain)
- TOP1 (DNA topoisomerase I)
- REXO4 (REX4 homolog, 3'-5' exonuclease)
- ERCC5 (ERCC excision repair 5, endonuclease)
- STN1 (STN1, CST complex subunit)
- SSBP1 (single stranded DNA binding protein 1)
- XPC (XPC complex subunit, DNA damage recognition and repair factor)
- FIRRM (FIGNL1 interacting regulator of recombination and mitosis)
- SSBP4 (single stranded DNA binding protein 4)
- POLR3C (RNA polymerase III subunit C)
- TEN1 (TEN1 CST complex subunit)
- DDX11 (DEAD/H-box helicase 11)
- TSN (translin)
- NABP1 (nucleic acid binding protein 1)
- FUBP3 (far upstream element binding protein 3)
- NABP2 (nucleic acid binding protein 2)
- SSBP2 (single stranded DNA binding protein 2)
- LRPPRC (leucine rich pentatricopeptide repeat containing)
- TOP3A (topoisomerase (DNA) III alpha)
- SSBP3 (single stranded DNA binding protein 3)
- DHX36 (DEAH-box helicase 36)
- IGHMBP2 (immunoglobulin mu binding protein 2)
- RTF1 (RTF1 homolog, Paf1/RNA polymerase II complex component)
- RAD18 (RAD18, E3 ubiquitin protein ligase)
- YBX1 (Y-box binding protein 1)
- PURA (purine rich element binding protein A)
- NEIL3 (nei like DNA glycosylase 3)
- HNRNPU (heterogeneous nuclear ribonucleoprotein U)

Genes annotated directly: enables, IEA; IBA (4):
- CTC1 (CTS telomere maintenance complex component 1)
- ERCC4 (ERCC excision repair 4, endonuclease catalytic subunit)
- MCM10 (minichromosome maintenance 10 replication initiation factor)
- RADX (RPA1 related single stranded DNA binding protein X)

Genes annotated directly: contributes to, IEA (4):
JCHAIN PMS2 MSH2 MSH3

Genes annotated directly: enables, IBA; IEA (8):
A0A8V0XVJ6, BRCA2, DMC1, RAD51B, RAD51D, RNF138, RPA2, TDP1

Further genes annotated to more specific terms (9):
A0A8V0XUV6 LOC101748706 POT1 RAD50 RAD54L SMARCAL1 TERF1 TERF2 ZRANB3

GO term: single-stranded DNA binding
Binding to single-stranded DNA.
Identifier: GO:0003697
Synonyms: ssDNA binding
Parent terms: is a DNA binding
Child terms with annotated genes: sequence-specific single stranded DNA binding (9); DNA/DNA annealing activity (5); G-rich single-stranded DNA binding (1)
